Organism: Drosophila melanogaster
Source: FlyEnrichr library GO Biological Process GeneRIF Predicted zscore
Set type: genes predicted for the term from their co-expression with genes already linked to it

Genes (58):
Pen, pes, bel, Moe, twf, Txl, Lasp, Rpn10, cpa, Trap1, achi, senju, Atg16, Shc, gammaCOP, Prx4, SREBP, Ero1L, blanks, Rpn3, sds22, Ube3a, Lkb1, CtsL1, HP6,
Jra, mst, Myo31DF, Pi4KIIalpha, MTPAP, scf, Lfg, fs(1)Yb, krimp, YME1L, beta-PheRS, endos, p38a, mtSSB, garz, Rip11, mtsh, Ipk2, Sac1, wash, rho-7, mbf1, Uch, MCPH1, Swip-1,
Trxr1, Rbsn-5, yata, TER94, Strip, Gtpx, Drp1, Rala

Gene list: glutamine biosynthetic process (GO:0006542)
